Organism: Homo sapiens
Source: Harmonizome dataset WikiPathways Pathways 2024
Set type: pathway
Association: protein-pathway associations from curated pathways
Measurement: association by literature curation

Genes (20):
AGER, ATG7, BECN1, HMGB1, IPO8, KRAS, MAP1LC3B, MDM2, MITF, NFE2L2, NFKB1, PINK1, PRKN, SHOC2, SQSTM1, STAT3, TFE3, TFEB, TP53, VMP1

Set: Autophagy in pancreatic ductal adenocarcinoma
Link: https://www.wikipathways.org/pathways/WP5331.html
